# NCI-H1105

Organism: Homo sapiens
Source: Harmonizome dataset COSMIC Cell Line Gene Mutation Profiles
Set type: cell line
Association: gene-cell line associations by mutation of gene in cell line
Measurement: gene mutation by data aggregation

disease: carcinoma; classic small cell lung cancer (lung primary) (Cell Line Ontology, CLO_0007981)

Genes (867):
AASS, ABCA1, ABCA12, ABCA2, ABCA7, ABCB6, ABCC10, ABCC8, ABCG2, ABI2, ABTB3, ACACA, ACAN, ACKR3, ACMSD, ACSM5, ACSS3, ACTR1A, ACVR1C, ADAM2, ADAM33, ADAMTS20, ADAMTSL2, ADARB2, ADCY10,
ADGB, ADGRB3, ADGRF4, ADGRF5, ADGRG4, ADGRL2, ADGRV1, AFF2, AGBL1, AGK, AHNAK2, ALDH1L1, ALDH5A1, ALOX12B, ANAPC1, ANK1, ANKAR, ANKFN1, ANKRD30A, ANKRD30B, ANKRD31, ANKRD36, ANKRD45, ANKRD62, ANO6,
APCS, API5, APOBEC3C, ARHGAP23, ARHGAP28, ARHGAP5, ARHGEF6, ARMC3, ARSJ, ASB10, ASB16, ASCC3, ASIC2, ASXL3, ATG2B, ATG4B, ATOX1, ATP7A, ATXN7L3, AXIN2, BAG4, BAHCC1, BCKDHA, BICD2, BIRC2,
BLID, BOD1L1, BPGM, BRCA2, BRDT, BRINP3, BSN, BTN3A3, BTNL8, C1QB, C5AR1, C6, C7, CA2, CA9, CACNA1D, CACNA1E, CACNA1H, CACNA1S, CACNA2D1, CACNG3, CALB1, CAND1, CAP2, CAPN1,
CAPN10, CAPZA3, CARD14, CASP12, CATSPERG, CBLB, CBLL2, CBLN2, CCDC102B, CCDC60, CCDC66, CCDC77, CCDC82, CCL2, CCND1, CCND2, CD163L1, CD1B, CD300LB, CDH10, CDH16, CDH19, CDH9, CDX4, CENPC,
CEP120, CFAP65, CFAP92, CFC1, CFHR1, CHAF1B, CHAT, CHRM3, CHRNA6, CKAP5, CLDN18, CLDND2, CLEC4E, CLNS1A, CMYA5, CNOT12, CNTLN, CNTN5, CNTN6, CNTNAP5, COL12A1, COL15A1, COL1A2, COL20A1, COL22A1,
COL24A1, COL25A1, COL26A1, COL4A5, COL5A2, COL5A3, COL6A3, COL6A6, COL9A1, CPAMD8, CPD, CPNE6, CPS1, CREBBP, CRHR2, CRISPLD1, CRYBG1, CSE1L, CSMD3, CSNK1A1, CTLA4, CTNNA2, CTSS, CUL3, CUX2,
CXCR3, CYB5R4, CYP4A22, DAPP1, DCAF12L1, DCAF8, DCAF8L1, DCC, DCHS1, DCHS2, DDX25, DDX4, DDX53, DENND1A, DGKB, DHX15, DIAPH1, DIO2, DIP2A, DLC1, DMD, DNAH10, DNAH11, DNAH6, DNAH9,
DNHD1, DOCK11, DOCK2, DOCK3, DOCK6, DOK6, DPH7, DPP4, DPRX, DPYD, DRD2, DRD3, DSG4, DSPP, DVL1, DYNC1H1, DYSF, EARS2, ECEL1, ECH1, EFCC1, EFHB, EGFLAM, EIF4G1, ELFN1,
ELOVL4, EML3, ENG, EP300, EPHA3, EPHA5, EPHB1, EPHB6, EPM2A, ERH, EXOC2, EXTL2, EYA1, EZR, F8, FAAH, FAM133A, FAM135B, FAM20B, FAM47C, FAM86C1P, FAP, FAT3, FAT4, FBXO10,
FERD3L, FGF12, FHIP1B, FHL5, FIGLA, FLNB, FLRT1, FMO4, FNDC3B, FRG2, FRG2C, FRYL, FSCB, FUT4, FUT8, FYB1, FZD9, GABRA4, GADL1, GALNT11, GALNT14, GANAB, GAPDH, GAS2L3, GBF1,
GC, GCKR, GCSH, GLI3, GLIPR1L2, GLYATL3, GNAO1, GORASP2, GPNMB, GPR17, GPR19, GPRC6A, GREB1L, GRIN2B, GRIN3A, GRIP1, GRK4, GRM3, GRM5, GRXCR1, GSTA3, GSTCD, GTSE1, GUCA2B, H2AJ,
H2BC4, HACL1, HADHA, HCN1, HCRTR2, HDAC10, HDAC9, HDLBP, HEATR3, HEATR5B, HHLA1, HIPK2, HLA-A, HLA-C, HLCS, HOMEZ, HOPX, HOXA1, HOXA4, HOXC10, HP, HPS5, HS3ST2, HTR1F, HYDIN,
HYOU1, ICAM2, ICE1, IFNL2, IFT140, IGFN1, IGSF3, IL11RA, IL1R1, IL20RA, INHBA, INPPL1, INSR, IRF5, IRS1, ISL1, ITGA6, ITGAL, ITGAV, JAZF1, JPH2, KALRN, KCMF1, KCNA5, KCNA6,
KCNA7, KCNJ16, KCNJ3, KCNK10, KCNMA1, KCNQ5, KCNT1, KCNV1, KHDRBS3, KIAA0232, KIF19, KIF21A, KIF4A, KIR2DL1, KIR2DL4, KLF10, KLF7, KLHL1, KLHL32, KLRG1, KMT2D, KMT5B, KRABD3, KRT20, KRT37,
KRTAP25-1, KRTAP4-16, KRTAP9-4, KSR1, LAMA2, LAMB4, LCE3A, LCN2, LHCGR, LHFPL3, LHX3, LILRA1, LIN37, LINGO2, LMBRD2, LONP2, LPAR4, LPIN3, LRCH3, LRFN5, LRP1B, LRRC43, LRRC7, LRRC8A, LRRIQ1,
LRRK2, LSAMP, LTBP1, MACF1, MAGEC1, MAK, MANEAL, MAP1B, MAP2K5, MAP3K2, MAP3K3, MAP3K5, MAP4K3, MARCHF4, MATN2, MAZ, MCF2, MDC1, MDGA2, MDH1B, MDN1, MED17, MEF2C, MEGF6, METRNL,
MFRP, MFSD12, MGAM, MGAT4C, MGAT5B, MLXIPL, MMP16, MMP17, MMP8, MMS22L, MOG, MPP4, MROH2B, MS4A12, MS4A2, MTG2, MTPAP, MTX2, MUC12, MUC4, MUC5AC, MUC5B, MYBPC1, MYH14, MYH2,
MYO10, MYO18B, MYOD1, MYOM1, MYORG, MYT1L, NAALADL2, NAP1L3, NAT1, NAV2, NBPF9, NCKAP1L, NCR1, NELFA, NHLRC1, NHSL3, NID2, NIPAL1, NLRP4, NLRP5, NMRAL1, NOL10, NOL4, NOVA1, NPTN,
NR1H4, NRXN1, NSRP1, NUDT10, NUP210L, NXPH2, OAS2, OBI1, OBP2B, OBSCN, OGDH, OGDHL, OPN5, OPTC, OR10AG1, OR10G4, OR10J1, OR10X1, OR11G2, OR13F1, OR13G1, OR14A2, OR1L3, OR1N2, OR1S1,
OR2J3, OR2L3, OR2T33, OR2T34, OR4B1, OR4C3, OR4C6, OR4Q3, OR4S2, OR51B5, OR51H1, OR52E6, OR52M1, OR52R1, OR5A1, OR5D13, OR5H1, OR5H2, OR5I1, OR5M3, OR5M8, OR5T1, OR5T2, OR6T1, OR7G3,
OR8B4, OR8H2, OR8J1, OR8U3, OSBP, OSBPL3, OTULINL, OVCH1, OXA1L, P2RY6, PANK4, PANX1, PAPLN, PAPOLG, PARD6G, PARP14, PBX1, PCDH1, PCDH11X, PCDH15, PCDH17, PCDH9, PCDHA5, PCDHGA1, PCLO,
PCMTD1, PCNX3, PCOLCE2, PCSK5, PDCD6, PDE10A, PDE3B, PDE4A, PDE4B, PDE4DIP, PDGFRA, PDXDC1, PDZRN4, PEX1, PEX5L, PGM5, PHF12, PHF3, PIAS3, PIGZ, PIK3AP1, PIK3C2G, PIK3CB, PIP4P1, PJA1,
PKHD1L1, PLA2G4D, PLCB4, PLCH1, PLCXD2, PLEKHA5, PLEKHA7, PLEKHG2, PLEKHG3, PLEKHH2, PLEKHM3, PLG, PLP1, PLPPR4, PLPPR5, PLXNB2, PODXL, POFUT1, POLD1, POLR3E, POM121, POM121L2, POTEA, POTEC, POU3F4,
PPBP, PPIL4, PPP1R13B, PPP1R16B, PPP1R21, PPP1R26, PPP1R3A, PPP2R2C, PPP4R3A, PRDM9, PREX2, PRH2, PRKACG, PRKCG, PROKR2, PRRC2B, PRRX1, PRSS16, PRSS27, PSMD8, PTGFRN, PTOV1, PTPRC, PTPRZ1, PYCR1,
PZP, R3HDM1, RABGAP1L, RAC3, RAD21, RAG1, RASAL2, RBM19, RBM20, RCOR3, RELN, RET, RFPL4A, RFPL4B, RGS1, RGS22, RGS9BP, RHAG, RHOQ, RHPN2, RIMS2, RMDN1, RNASE3, RNF14, RNF149,
RNGTT, ROS1, RPE, RPL36AL, RPP40, RPS19BP1, RRAS, RTCA, RTL3, RXFP4, RYR1, RYR3, SAMD3, SAMHD1, SAMSN1, SATL1, SBF2, SCN11A, SCN3B, SCN4A, SCN9A, SCNN1A, SEC11C, SEC16A, SEC23A,
SEMA3A, SEMA3E, SEMA4B, SEMG2, SEPTIN12, SEPTIN7P9, SERINC1, SERPINA6, SERPINB10, SERPINB13, SERPIND1, SETD2, SFPQ, SH2B1, SHD, SHISA6, SHROOM4, SI, SIGLEC9, SIPA1L3, SIX2, SLC12A1, SLC13A1, SLC15A2, SLC16A10,
SLC19A1, SLC22A1, SLC22A15, SLC24A2, SLC25A43, SLC25A52, SLC39A11, SLC43A3, SLC4A4, SLC5A10, SLC5A2, SLC8A1, SLCO1B1, SLF1, SLIT3, SLITRK1, SMPDL3A, SNIP1, SNX32, SNX5, SORBS1, SORCS1, SP100, SP5, SPATA16,
SPATA19, SPG11, SPINK5, SPMAP2, SPRR2A, SPSB2, SPTA1, SPTAN1, SRRM2, SSTR4, STAU2, STK36, SULT1C3, SUPT7L, SUPV3L1, SURF6, SUZ12, SYCP1, SYF2, SYMPK, SYNE2, SYNE3, SZT2, TANK, TAS1R1,
TAS2R50, TATDN2, TBC1D3P2, TBX20, TBX22, TCF3, TCN1, TECPR1, TEKT5, TERT, TESMIN, TFAP2D, TGM3, THBS3, THSD7A, TIAM2, TMCC1, TMEM132C, TMEM132D, TMEM168, TMEM70, TMPO, TMPRSS11B, TMPRSS9, TNRC18,
TNRC6A, TNXB, TOX, TOX2, TOX3, TP53, TPTE, TRA2A, TRIM10, TRIM38, TRIM40, TRIM42, TRIM43, TRIM49, TRIM49C, TRIM56, TRIM66, TRIO, TRIP11, TRIP12, TRMT44, TRMT6, TRPA1, TRPC7, TRPM4,
TRPM5, TRPV6, TRRAP, TSKS, TSPAN12, TTC21B, TTK, TTLL10, TTN, TUBA3E, TUBA8, TWIST1, TYR, TYRP1, UBC, UBE2SP2, UBL5, UBR4, UFM1, UGT1A10, UNC13C, UNC45B, UNC79, UNC80, UPB1,
USH2A, USP34, VAV3, VSIG4, VTN, WASHC5, WDR17, WDR20, WDR5, WDR70, WDR72, WDR89, WNK2, WNT16, WWP1, XIAP, XIRP2, XPO7, YTHDF2, ZBTB20, ZDHHC9, ZFPM2, ZIC1, ZIM2, ZNF16,
ZNF208, ZNF318, ZNF479, ZNF496, ZNF536, ZNF638, ZNF655, ZNF667, ZNF679, ZNF714, ZNF724, ZNF782, ZNF792, ZNF804B, ZNF850, ZNF99, ZWILCH
